HOXD1 (homeobox D1)
Homo sapiens, ChEA3 tissue library, lung

Content: genes co-expressed with the factor in samples of this tissue

Co-expressed genes (300):
NAPSA, TMEM163, ALOX15B, SNX25, TMPRSS2, ARC, MRPL42P2, CDKL2, SFTA2, SLC26A9, ICAM4, PTPN13, CRTAC1, SLC46A2, SGMS2, C4BPA, MST1L, ZNF385B, SLC22A31, MFSD2A, PIGA, CCT8P1, IRX2, TFCP2L1, MICAL2,
STEAP4, NPC2, PLA2G3, LGI3, SFTPD, SYNDIG1L, B3GNT8, SFTA3, FAM184A, SNX30, AC007325.2, NR0B2, KCNK5, RASGRF1, CXCL17, F11, CHIA, SCTR, AQP3, SDC4, IQCN, TMEM63B, AHCYL2, PCP4L1, PLA2G4F,
USP54, SELENBP1, FHDC1, SPRY4, CTSH, MST1P2, TMEM125, ABCA3, CPB2, SLC19A2, RNF145, MBIP, SGPP2, TIPARP, SDR16C5, MUC1, RP1-13D10.2, LTO1P1, ST3GAL5, ITGB6, IRX5, CACNA2D2, LONRF3, HOPX, LRRK2,
GPR160, JUN, TRIB1, FAM20A, FNIP2, SLC34A2, MMP28, TCIM, TAPT1, DUOXA1, DUSP6, C11orf96, SERPINA2, NKX2-1, DMBT1, RASD1, MUC21, ADGRF5, TTC39A, ATF3, RGS16, C16orf89, FMO5, PARM1, IRX2-DT,
MPZL2, GARIN4, ACADL, HLF, SEMA4A, ESRP2, PLPPR1, RASL11A, ROS1, LRRC52, IL20RA, ACSL5, DRAM1, IL6R, MID1IP1, RP11-203P23.2, LPCAT1, PLA2G1B, GAREM1, ATP2C2, TCEA3, ELF3, LRP2, C2, FOLR1,
SACK1E, PPP1R13B, WIF1, PIP5K1B, AGR3, RHOBTB2, SOWAHB, C1orf116, SLC1A7, SYBU, PEBP4, GPRC5C, MYLIP, B4GALNT3, ERRFI1, PLA2G12B, SCN1A, STXBP1, GPD1L, SLAIN1, PFKFB2, LAMP3, LMO3, ESYT3, ADCY8,
CAPN8, CDC50B, KCNS3, OCLN, MALL, GLS2, SLCO4C1, IL34, ARHGEF38, ELAPOR2, RAB17, MYBPHL, RORC, BRD2, MPP7, OVOL1, RP11-779O18.2, TNFSF15, SLC27A3, CNKSR1, FAM13A, CMAHP, HPN, SFRP5, HSD17B6,
ATP8B5P, PRR15L, ATP8A1, ANK3, GGT3P, CYB5A, ALOX15P2, PPP1R10, TXNDC11, CEBPA, ARSD, CFTR, CAMSAP3, RAP1GAP, RP11-5A19.5, CADPS2, FAAH, BTG3, TMEM87A, ITPKC, RPL13AP17, SUSD2, NR3C2, RP11-206P5.2, PLXNA2,
RP11-707E21.1, PIGR, FLRT3, ZNF204P, MAGI3, FEM1C, LDLR, ARFGEF3, MUC15, DUOX1, GOLGA2P7, ANKRD65, LNX2, PCDH20, ATP11A, ASCL3, CACNB1, ZSCAN12P1, MYO6, ACTG1P16, GEM, BMP2, ENTPD3, PRODH, KYNUP3,
BCAM, CYP2B7P, IGKV3OR22-2, LRRC36, RP11-51E20.1, IRGC, GPC4, PID1, CBX1P5, DUTP4, AC115115.4, CFI, GOLGA2P6, SLC25A5P9, AC110754.3, ITPR3, MAPK13, KLF8P1, MEP1AP4, SLC60A1, OR4K5, MACROD2, PRSS8, UNC13B, RP5-964H19.2,
RHOB, STK32A, SLC25A47P1, CST8, CNR1, FZD5, DMRTB1, SH3RF1, RP11-558F24.2, GGTLC5P, RPL6P21, SORCS2, CDS1, ZBTB42, ABCC6, RP11-959F10.5, CAMK1D, RPL29P2, SHROOM3, SLC29A4P1, RP11-349G13.2, NOD1, DYRK3, CITED2, CENPUP2,
KIAA0319L, PPP2R5A, FOSB, ATP13A4, SERPINE3, KRT16P3, DPP4, MTND5P28, EPO, TMEM243, SLC25A44, C4A, MED26, SCNN1B, RP1-131F15.2, AC140725.8, CPAMD8, ARHGEF5, MCCC1, XXBAC-BPG116M5.17, MEGF6, PON3, ZSWIM5, AMY1B, SFTPA1
